microRNA set: PARP16
Species: Homo sapiens
Database: miEAA, miRTarBase mature

microRNAs (25):
- hsa-let-7c-5p
- hsa-let-7i-5p
- hsa-miR-5582-5p
- hsa-miR-218-5p
- hsa-miR-202-3p
- hsa-miR-506-3p
- hsa-miR-3714
- hsa-let-7f-5p
- hsa-miR-4458
- hsa-miR-4323
- hsa-miR-590-3p
- hsa-let-7b-5p
- hsa-let-7e-5p
- hsa-let-7g-5p
- hsa-miR-193b-3p
- hsa-miR-4500
- hsa-miR-3943
- hsa-let-7a-5p
- hsa-miR-6769a-3p
- hsa-miR-124-3p
- hsa-miR-215-5p
- hsa-miR-192-5p
- hsa-miR-98-5p
- hsa-let-7d-5p
- hsa-miR-3910
